# Pravastatin

Organism: Homo sapiens
Source: Harmonizome dataset DrugBank Drug Targets
Set type: drug
Association: protein-drug associations by manual literature curation
Measurement: association by literature curation

A carboxylic ester resulting from the formal condensation of (S)-2-methylbutyric acid with the hydroxy group adjacent to the ring junction of (3R,5R)-7-[(1S,2S,6S,8S,8aR)-6,8-dihydroxy-2-methyl-1,2,6,7,8,8a-hexahydronaphthalen-1-yl]-3,5-dihydroxyheptanoic acid. Derived from microbial transformation of mevastatin, pravastatin is a reversible inhibitor of 3-hydroxy-3-methylglutaryl-coenzyme A (HMG-CoA). The sodium salt is used for lowering cholesterol and preventing cardiovascular disease. It is one of the lower potency statins, but has the advantage of fewer side effects compared with lovastatin and simvastatin. (Chemical Entities of Biological Interest Ontology, CHEBI_63618)

Genes (19):
CYP2C8 ABCC2 CYP2D6 CYP3A5 SLCO2B1 CYP2C9 ABCB1 SLCO1B3 ABCG2 ABCB11 SLCO1B1 SLC22A6 SLC22A7 SLCO1A2 SLC16A1 SLC22A11 SLC22A8 HMGCR CYP3A4

Link: http://www.drugbank.ca/drugs/DB00175
